Phenotype: adult feeding behavior
Species: Danio rerio
Database: ZFIN single-gene phenotypes, by affected structure or process
Description: Feeding behavior in a fully developed and mature organism.
Identifier: GO:0008343
Synonyms: adult feeding behaviour
Parent terms: is a feeding behavior; is a adult behavior
Aspect: biological process

Genes whose perturbation gives this phenotype (5):
- nkx3-2 (NK3 homeobox 2): (alternation) nkx3-2<ua5011/ua5011> (AB) ZDB-PUB-200613-5
- nr3c1 (nuclear receptor subfamily 3, group C, member 1 (glucocorticoid receptor)): (decreased occurrence) nr3c1<ca401/ca401> ZDB-PUB-190403-12
- gnrh2 (gonadotropin releasing hormone 2): (increased occurrence) gnrh2<zf3139/zf3139> ZDB-PUB-190406-19
- edar (ectodysplasin A receptor): (decreased process quality) edar<zf3393/zf3393> ZDB-PUB-200711-7; (process quality) edar<zf3393/zf3393> ZDB-PUB-200711-7; (process quality) edar<zf3392/zf3392> ZDB-PUB-200711-7; 1 more
- tesmin (testis expressed metallothionein like protein): (decreased process quality) tesmin<zf3606/zf3606> (AB) ZDB-PUB-220317-5
